Organism: Homo sapiens
Source: Harmonizome dataset GO Biological Process Annotations 2025
Set type: biological process
Association: gene-biological process associations from curated gene annotations
Measurement: association by literature curation

Genes (9):
B4GALNT2, CSGALNACT1, EXTL2, FN3K, GFPT1, GFPT2, SLC35A3, ST3GAL1, ST6GAL1

Gene set: amino sugar metabolic process
The chemical reactions and pathways involving any amino sugar, sugars containing an amino group in place of a hydroxyl group. (Gene Ontology, GO_0006040)
Link: http://amigo.geneontology.org/amigo/term/GO:0006040
